# hair cycle

Organism: Bos taurus
Source: Gene Ontology annotations
Aspect: biological process
Evidence codes: IBA biological aspect of ancestor; IEA electronic annotation

The cyclical phases of growth (anagen), regression (catagen), quiescence (telogen), and shedding (exogen) in the life of a hair; one of the collection or mass of filaments growing from the skin of an animal, and forming a covering for a part of the head or for any part or the whole of the body.

Genes annotated directly (2):
- KRT14 (keratin 14): involved in, IEA
- KRT25 (keratin 25): involved in, IEA

Genes annotated directly: involved in, IBA (4):
- LOC100141108 (keratin-associated protein 4-7)
- LOC132343073 (keratin-associated protein 4-9-like)
- LOC132343074 (keratin-associated protein 4-9-like)
- LOC787051 (keratin-associated protein 4-7)

Further genes annotated to more specific terms (12):
ALX4 APCDD1 DSC1 HDAC1 INHBA KRT17 KRT27 KRT28 KRT71 RHBDF2 TGFB2 WNT10A

Identifier: GO:0042633
Parent terms: is a molting cycle
Child terms with annotated genes: hair cycle process (13)
